Relations of Homo sapiens ARL4C in curated interaction databases, through Pathway Commons

ARL4C interacts with ABCC5 (BioGRID) [PMID 35844135]; ADD3 (BioGRID) [PMID 35844135]; ADGRL2 (BioGRID) [PMID 35844135]; AFDN (BioGRID) [PMID 35844135]; AGAP1 (BioGRID) [PMID 35844135]; AGPS (BioGRID) [PMID 35844135]; AHNAK (BioGRID) [PMID 35844135]; AKAP12 (BioGRID) [PMID 35844135]; ANKS6 (BioGRID) [PMID 35844135]; AP1S1 (BioGRID) [PMID 35844135]; APIP (BioGRID) [PMID 33961781]; APP (BioGRID) [PMID 21832049]; ARAP2 (BioGRID) [PMID 35844135]; ARF5 (IntAct/BioGRID) [PMID 28514442, 33961781]; ARL10 (IntAct/BioGRID) [PMID 28514442, 33961781]; ATP1A1 (BioGRID) [PMID 35844135]; AVEN (BioGRID) [PMID 35844135]; BAIAP2 (BioGRID) [PMID 35844135]; BAIAP2L1 (BioGRID) [PMID 35844135]; BCAP31 (BioGRID) [PMID 35844135]; C2CD4C (BioGRID) [PMID 35844135]; CADM4 (BioGRID) [PMID 35844135]; CCT8 (BioGRID) [PMID 35844135]; CD44 (BioGRID) [PMID 35844135]; CDC42BPA (BioGRID) [PMID 35844135].
ARL4C interacts with CDC42EP1 (BioGRID) [PMID 35844135]; CDC42EP2 (BioGRID) [PMID 35844135]; CDC42EP4 (BioGRID) [PMID 35844135]; CLINT1 (BioGRID) [PMID 35844135]; CTDSP2 (BioGRID) [PMID 35844135]; CXADR (BioGRID) [PMID 35844135]; DCUN1D4 (IntAct/BioGRID) [PMID 28514442, 33961781]; DDX19B (BioGRID) [PMID 33961781]; DIRAS1 (IntAct/BioGRID) [PMID 28514442, 33961781]; DNAJC12 (IntAct/BioGRID) [PMID 28514442, 33961781]; DOCK5 (BioGRID) [PMID 35844135]; DOCK7 (BioGRID) [PMID 35844135]; DSC2 (BioGRID) [PMID 35844135]; DSG2 (BioGRID) [PMID 35844135]; EDC3 (BioGRID) [PMID 33961781]; EFNB1 (BioGRID) [PMID 35844135]; EFNB2 (BioGRID) [PMID 35844135]; EGFR (BioGRID) [PMID 35844135]; EHD1 (BioGRID) [PMID 35844135]; EPB41L2 (BioGRID) [PMID 35844135]; EPB41L3 (BioGRID) [PMID 35844135]; EPB41L4B (BioGRID) [PMID 35844135]; EPB41L5 (BioGRID) [PMID 35844135]; EPHA2 (BioGRID) [PMID 35844135]; ERBIN (BioGRID) [PMID 35844135].
ARL4C interacts with FAM131B (BioGRID) [PMID 35844135]; FAM83B (BioGRID) [PMID 35844135]; FAS (BioGRID) [PMID 33961781]; FBXO33 (IntAct/BioGRID) [PMID 28514442, 33961781]; FLRT2 (BioGRID) [PMID 35844135]; FYN (IntAct) [PMID 31413325]; GAB1 (IntAct/BioGRID) [PMID 28514442]; GPRC5A (BioGRID) [PMID 35844135]; GPRIN1 (BioGRID) [PMID 35844135]; GRIPAP1 (BioGRID) [PMID 35844135]; HNF4A (BIND) [PMID 14988562]; IGSF3 (BioGRID) [PMID 35844135]; IPO4 (BioGRID) [PMID 35844135]; ITGB1 (BioGRID) [PMID 35844135]; JAM3 (BioGRID) [PMID 35844135]; KIRREL1 (BioGRID) [PMID 35844135]; LSR (BioGRID) [PMID 35844135]; MARCKSL1 (BioGRID) [PMID 35844135]; MARVELD2 (BioGRID) [PMID 35844135]; MCAM (BioGRID) [PMID 35844135]; MINK1 (BioGRID) [PMID 35844135]; MISP (BioGRID) [PMID 33961781]; MPZL1 (BioGRID) [PMID 35844135]; NCBP2AS2 (BioGRID) [PMID 35844135]; NECTIN2 (BioGRID) [PMID 35844135].
ARL4C interacts with NFKBIA (BioGRID) [PMID 35844135]; NKIRAS1 (IntAct/BioGRID) [PMID 28514442, 33961781]; NUP107 (BioGRID) [PMID 35844135]; OAF (IntAct/BioGRID) [PMID 28514442, 33961781]; OCLN (BioGRID) [PMID 35844135]; PAF1 (IntAct/BioGRID) [PMID 28514442, 33961781]; PCDH9 (BioGRID) [PMID 35844135]; PCDHB2 (BioGRID) [PMID 35844135]; PHACTR4 (BioGRID) [PMID 35844135]; PODXL (BioGRID) [PMID 35844135]; POLE2 (IntAct/BioGRID) [PMID 28514442, 33961781]; POLE4 (IntAct/BioGRID) [PMID 28514442]; PPFIA1 (BioGRID) [PMID 35844135]; PPFIBP1 (BioGRID) [PMID 35844135]; PSMD7 (BioGRID) [PMID 35844135]; PTPRK (BioGRID) [PMID 33961781]; RAB23 (BioGRID) [PMID 35844135]; RAD23A (BioGRID) [PMID 33961781]; RAD51B (IntAct/BioGRID) [PMID 28514442, 33961781]; RAD51D (IntAct/BioGRID) [PMID 28514442, 33961781]; RAP1GDS1 (IntAct/BioGRID) [PMID 28514442, 33961781]; RBP4 (BioGRID) [PMID 33961781]; RELL1 (BioGRID) [PMID 35844135]; RGS12 (IntAct/BioGRID) [PMID 28514442, 33961781]; RICTOR (BioGRID) [PMID 35844135].
ARL4C interacts with ROBO1 (BioGRID) [PMID 35844135]; SCAMP1 (BioGRID) [PMID 35844135]; SH3BP4 (BioGRID) [PMID 35844135]; SLC12A2 (BioGRID) [PMID 35844135]; SLC19A1 (BioGRID) [PMID 35844135]; SLC1A5 (BioGRID) [PMID 35844135]; SLC30A1 (BioGRID) [PMID 35844135]; SLC30A5 (BioGRID) [PMID 35844135]; SLC38A1 (BioGRID) [PMID 35844135]; SLC38A2 (BioGRID) [PMID 35844135]; SLC39A10 (BioGRID) [PMID 35844135]; SLC39A14 (BioGRID) [PMID 35844135]; SLC3A2 (BioGRID) [PMID 35844135]; SLC4A7 (BioGRID) [PMID 35844135]; SLC7A5 (BioGRID) [PMID 35844135]; SLITRK5 (BioGRID) [PMID 35844135]; SNAP23 (BioGRID) [PMID 35844135]; STEAP3 (BioGRID) [PMID 35844135]; SYTL4 (BioGRID) [PMID 35844135]; TERF2 (IntAct/BioGRID) [PMID 28514442, 33961781]; TERF2IP (IntAct/BioGRID) [PMID 28514442, 33961781]; TRIM25 (BioGRID) [PMID 29117863]; TSEN2 (BioGRID) [PMID 33961781]; TTN (BioGRID) [PMID 35844135]; TUBA1A (BioGRID) [PMID 19409876].
ARL4C interacts with TUBB8 (BioGRID) [PMID 33961781]; UBQLN4 (IntAct/BioGRID/HPRD) [PMID 16713569]; UNC5C (BioGRID) [PMID 35844135]; VANGL1 (BioGRID) [PMID 35844135]; WASF1 (BioGRID) [PMID 35844135]; WASF2 (BioGRID) [PMID 35844135]; WDR3 (BioGRID) [PMID 35844135]; XRCC2 (IntAct/BioGRID) [PMID 28514442, 33961781]; YKT6 (BioGRID) [PMID 35844135]; ZC3HAV1 (BioGRID) [PMID 35844135]; ZDHHC5 (BioGRID) [PMID 35844135]; ZNG1A (BioGRID) [PMID 33961781].